microRNA set: BDKRB2
Species: Homo sapiens
Database: miEAA, miRTarBase mature

microRNAs (13):
- hsa-miR-1237-3p
- hsa-miR-1248
- hsa-miR-129-5p
- hsa-miR-130b-5p
- hsa-miR-2276-5p
- hsa-miR-4448
- hsa-miR-4659a-3p
- hsa-miR-4659b-3p
- hsa-miR-4753-3p
- hsa-miR-6809-3p
- hsa-miR-6868-3p
- hsa-miR-6875-3p
- hsa-miR-6892-3p
